PMC9528698-NIHMS1835045-supplement-Supp Table 35 11.xlsx-TTN control-Gene TTN
Homo sapiens, Enrichr library Rummagene kinases

Study: PMC9528698
Set type: gene sets mined from supplementary tables of open-access papers
Resource: https://rummagene.com/

Genes (131):
CDK6, PARVB, FMO2, EGFR, CTNNBIP1, BAIAP2, CD36, LAMB1, CDC42EP4, CLIC5, UNC13B, RGCC, SHROOM1, SLC22A23, CDK14, TNNT3, KLF12, PRAG1, SERPINE1, KALRN, CRACDL, MB, EPB41L2, FOS, ELN,
SPRED2, ATOH8, HACD4, COL8A1, GALNT15, DEPTOR, CDKN1C, NAV1, LMBR1, PPP1CB, NRG1, DOCK9, KCNB1, NOTCH4, MTUS2, PREX2, SIPA1L1, ATP10A, NPPB, TIMP3, PLXDC2, MCF2L, ANXA3, MPPED2, ANKS1A,
CTDSPL, ANPEP, TMEM163, NR4A1, HPCAL1, SV2B, CA8, RNF115, ZBTB16, ITGBL1, CCDC85A, MCTP1, CLMN, PDE2A, IGF1R, DNAJC15, SEC14L1, MAP2, NCALD, TSHZ2, SGIP1, TPO, LNX1, LPL, NEURL1B,
TNS1, BTNL9, COL25A1, ITPKC, NCOA3, ARRDC2, TP63, MT2A, NUCB2, MYO10, PTPRM, FGD4, ARHGAP24, RPS6KA2, DOC2B, CCND3, AKAP12, RASAL2, QRFPR, DTNA, TBCD, NPPA, CYP4B1, ITGA6, DIPK2B,
AKT3, FKBP5, GRB10, SYN3, SOCS2, GGT5, SPSB1, IGFBP2, GALNT18, MT1X, MEOX2, EPAS1, SORBS2, FNBP1L, ADM, GLIS3, LDLRAD4, MGLL, LAMA2, SMTN, PDZD2, GFOD1, ABLIM3, CA4, SNTG2,
NDNF, CD109, CORO2B, NAV2, LMCD1, ROBO4
